# FEZF1 (FEZ family zinc finger 1)

Organism: Homo sapiens
Source: ChEA3 tissue library, lymphatic
Content: genes co-expressed with the factor in samples of this tissue

Co-expressed genes (300):
CIMIP4, PRAMEF25, OTOP2, KRT3, TRIM64DP, OR10Q1, OR2G2, KRT76, MUC7, GPR32, HTR3E, ZP4, MUC12, CATSPER4, OR4K8P, OR2T4, PASD1, ZNF705CP, OR10S1, PRSS54, ZAN, OR4L1, GPR50, TBC1D21, RSPH10B,
SPATS1, FLG, KRTAP13-1, NLRP13, TRIM51JP, NPSR1, HTR3D, CEACAM20, DMBT1, GPR139, CYP2A13, NXF2B, ACTRT1, LCN9, OR4N1P, SUN5, CSHL1, H2AC1, MBD3L3, SPATA31D3, SPATA31C2, NBPF6, CFAP65, OR2F2, OR52R1,
CT47A12, OR6K6, OR2A14, KIF2B, NXF5, ITIH6, OR2F1, STRA8, HTR1A, SATL1, TGM7, OR4F17, XAGE1B, DYTN, PRAMEF18, OR4S1, OR4A16, GAGE2E, SAGE1, DNAI1, SPANXA1, SPANXA2, OR2G3, ATP13A5, GOT1L1,
OR2T6, KCNA10, OR52M1, OR10J1, CCT8L2, OR51T1, GPRC6A, CPNE9, HYDIN, OR51L1, MYH1, KRTAP20-1, HNRNPCL3, C1orf94, CT45A7, OR51A4, OR8G2P, LYZL2, GCM2, OR4F8P, OR10H3, KRT39, TBC1D3B, ELSPBP1, OR2M7,
SAXO1, GPR149, GABRR1, ABCC12, MROH2B, DSG4, TRIM42, LRRC74A, ARSH, SLC12A5, SSX3, SPATA19, OR5T2, OR2M4, OR52K1, OR5L1, OR52D1, MUC2, SLC6A18, OR2A2, OR6Q1, UMOD, OR1N2, DRD2, SCN10A,
NCAN, SPPL2C, OR5AR1, TAS1R2, CATSPERD, OR7C2, MC3R, OR51A7, SPATA31F2P, OR4F15, SORCS3, OR1I1, LGALS13, OR4C16, PAK5, KPRP, RP11-332P22.2, SPATA31A3, OR51D1, FSHR, TGM6, DCAF8L1, DSCAM, OR51F2, SLC22A24,
SSX4, SSX4B, BPIFB6, SSX8P, TRPV5, OR51I2, OR5T1, GOLGA6D, CLCN1, KIR3DP1, GPHB5, OR10H4, OR1S1, MROH5, SPATA31A6, RPTN, RP11-293B20.2, VWA3A, FRG2EP, KRTAP9-2, OR4X2, MYH8, OR4S2, TBX22, CIB4,
SLC6A19, RFX6, OR2V2, OR10A7, BPIFB3, TEX44, BPIFC, CYP2A7P1, OPN4, OR8A1, MDGA2, SPATA31A5, MYH6, OR10G7, MUC17, OR4C9P, OR5M10, OR4K17, DEFB119, OR52K2, ITGAD, NXF2, SLC22A14, OR10G8, OR5M1,
OR5H1, XAGE1A, FAM25EP, OR2AG1, OR4D5, OR1J2, OR5H14, OR2M3, PRAMEF12, OR4C10P, CT45A1, NXPE4, OR10H2, OR5T3, UGT2A2, PRAMEF2, POTEB3, OR2A12, OR2T7, ATP4A, OPTC, KRTAP6-3, CLDN17, HRNR, WFDC10A,
KRT37, OR1S2, ADAM30, SPANXN5, PVALEF, OR4C3, CRISP1, DEFB128, GOLGA6B, OPN1MW, SPATA16, CST9L, TAF1L, VCX3B, OR51G1, OR5K4, RTL9, OR11G2, ANXA8, RHO, RSPH10B2, SPACA5, PRR21, REG4, PAGE2,
OR4B1, OR1A1, FRMPD2B, KRTAP6-1, CNGA3, DEFB112, CXorf66, AMY2A, DSPP, DEFB107B, ADAM21P1, ZNF804B, ADGRG4, GOLGA6A, IGSF22, SPAG11A, HYDIN2, SPATA31F1, OR9I1, OR4F4, OR6V1, OR6X1, DEFB103B, ADH7, OR10Z1,
KCNK18, PRNT, RP13-279N23.2, BPIFB2, OR56A4, PRAMEF20, OR7G2, OR2M2, SSMEM1, OR10G4, UBQLN3, OR11H12, KRT33A, TRIM77, SPATA31D1, OR52L1, OR8U1, OR9Q2, SLC22A6, CTD-2200P10.1, WDR87, AC010731.4, FAM25BP, RP11-652G5.1, OR1J4
